Organism: Mus musculus
Source: Alliance of Genome Resources disease annotations
Evidence codes: IEA electronic annotation

Associated genes (1):
- Iba57 (IBA57 iron-sulfur cluster assembly factor): implicated via orthology, IEA based on IBA57 (Hsa)

Disease: hereditary spastic paraplegia 74
A hereditary spastic paraplegia that has material basis in mutation in the IBA57 gene on chromosome 1q42.
Identifier: DOID:0110819
Synonyms: autosomal recessive spastic paraplegia 74; SPG74
Parent terms: is a autosomal recessive disease; is a hereditary spastic paraplegia
